# lymphocyte migration

Organism: Homo sapiens
Source: Gene Ontology annotations
Aspect: biological process
Evidence codes: IBA biological aspect of ancestor; IDA direct assay; IEA electronic annotation; ISS sequence or structural similarity

The movement of a lymphocyte within or between different tissues and organs of the body.

Genes annotated directly (3):
- CCR6 (C-C motif chemokine receptor 6): involved in, ISS; IEA
- GATA3 (GATA binding protein 3): involved in, IDA PMID:19805038
- TBX21 (T-box transcription factor 21): involved in, IDA PMID:19805038; IBA; IEA

Further genes annotated to more specific terms (49):
CXCL11, DEFA1, CXCL10, PLEC, CCL20, GAS6, CADM1, CKLF, ZAP70, CYP7B1, CH25H, GPR15, XCL1, FUT7, WNK1, ADAM8, CXCL16, CXCR3, XG, CD99, CXCL12, CXCL17, SLC12A2, CCR2, GPR15LG,
ARTN, GPR183, SAA1, ITGAL, CRTAM, RET, S1PR1, CCL3, NEDD9, PIK3CD, CCL2, CXCL13, MSN, DEFA4, GPR25, MSMP, MYO1G, FUT4, CCL26, GNAI1, HSD3B7, F11R, PIK3CG, CCR7

Identifier: GO:0072676
Parent terms: is a mononuclear cell migration
Child terms with annotated genes: lymphocyte chemotaxis (28); T cell migration (29); lymphocyte migration into lymphoid organs (10)
